hereditary spastic paraplegia 54
Mus musculus, Alliance of Genome Resources disease annotations

A hereditary spastic paraplegia that has material basis in mutation in the DDHD2 gene on chromosome 8p11.

Identifier: DOID:0110806
Synonyms: autosomal recessive spastic paraplegia 54; autosomal recessive spastic paraplegia type 54; DDHD2-RELATED DISORDERS; SPG54
Parent terms: is a autosomal recessive disease; is a hereditary spastic paraplegia
Evidence codes: IEA electronic annotation; TAS traceable author statement

Associated genes (3):
- Ddhd1 (DDHD domain containing 1): implicated via orthology, IEA based on DDL1 (Sce)
- Ddhd2 (DDHD domain containing 2): implicated via orthology, IEA based on DDHD2 (Hsa), DDL1 (Sce) | implicated, TAS (Ddhd2<tm1Crv>) PMID:25267624
- Sec23ip (Sec23 interacting protein): implicated via orthology, IEA based on DDL1 (Sce)
